GO term: microtubule associated complex
Species: Schizosaccharomyces pombe
Database: Gene Ontology annotations
Description: Any multimeric complex connected to a microtubule.
Identifier: GO:0005875
Parent terms: is a protein-containing complex; part of microtubule cytoskeleton
Child terms with annotated genes: dynactin complex (5); kinesin complex (7); dynein complex (5); chromosome passenger complex (4)
Aspect: cellular component
Evidence codes: IBA biological aspect of ancestor; IC inferred by curator; IDA direct assay; IEA electronic annotation

Genes annotated directly (4):
- cut7 (kinesin-5 family plus-end directed microtubule motor, bimC subfamily Cut7): part of, IC
- dlc2 (dynein light chain Dlc2): part of, IEA
- peg1 (CLASP family microtubule-associated protein): part of, IDA PMID:16951255
- ssm4 (dynactin microtubule-binding subunit, p150-Glued Ssm4): part of, IBA

Further genes annotated to more specific terms (19):
klp2, klp3, klp6, nbl1, dhc1, arp10, arp1, dic1, jnm1, bir1, dlc1, klp5, dli1, klp9, ark1, pkl1, mug5, klp8, pic1
